Organism: Mus musculus
Source: miEAA, miRPathDB GO Biological process mature

microRNAs (1):
mmu-miR-1949

microRNA set: peripheral nervous system development
